# PD228581

Organism: Homo sapiens
Source: Probes & Drugs

Targets (4):
- KMT2A (lysine methyltransferase 2A): biochemical pActivity 4.45
- MEN1 (menin 1): biochemical pActivity 4.45
- POLB (DNA polymerase beta): biochemical pActivity 4.4
- SMN1 (survival of motor neuron 1, telomeric): biochemical pActivity 8.49
